primary ciliary dyskinesia 33
Caenorhabditis elegans, Alliance of Genome Resources disease annotations

A primary ciliary dyskinesia that is characterized by autosomal recessive inheritance with recurrent upper and lower respiratory infections and has material basis in homozygous mutation in the GAS8 gene on chromosome 16q24.

Identifier: DOID:0110619
Synonyms: CILD33; CILIARY DYSKINESIA, PRIMARY, 33, WITHOUT SITUS INVERSUS; GAS8-RELATED DISORDER
Parent terms: is a primary ciliary dyskinesia
Evidence codes: IEA electronic annotation

Associated genes (1):
- gasr-8 (uncharacterized protein): implicated via orthology, IEA based on DRC4 (Hsa), Drc4 (Mmu)
